Organism: Homo sapiens
Source: Alliance of Genome Resources disease annotations
Evidence codes: IAGP association of genotype and phenotype; IDA direct assay; IEA electronic annotation

Associated genes (16):
- AGT (angiotensinogen): marker via orthology, IEA based on Agt (Rno)
- CALCA (calcitonin related polypeptide alpha): marker via orthology, IEA based on Calca (Rno)
- CCR2 (C-C motif chemokine receptor 2): implicated, IAGP PMID:18096169
- GCG (glucagon): implicated, IDA PMID:19654434
- HLA-DRA (major histocompatibility complex, class II, DR alpha): marker via orthology, IEA based on RT1-Da (Rno)
- IL6 (interleukin 6): implicated, IDA PMID:19442860
- KCNJ11 (potassium inwardly rectifying channel subfamily J member 11): marker via orthology, IEA based on Kcnj11 (Rno)
- MFN2 (mitofusin 2): marker via orthology, IEA based on Mfn2 (Rno)
- PPARGC1A (PPARG coactivator 1 alpha): marker via orthology, IEA based on Ppargc1a (Rno)
- PTPRN2 (protein tyrosine phosphatase receptor type N2): implicated, IDA PMID:15004204
- RELB (RELB proto-oncogene, NF-kB subunit): marker via orthology, IEA based on Relb (Rno)
- SIRT3 (sirtuin 3): marker via orthology, IEA based on Sirt3 (Rno)
- SLC4A2 (solute carrier family 4 member 2): marker via orthology, IEA based on Slc4a2 (Rno)
- SLC4A8 (solute carrier family 4 member 8): marker via orthology, IEA based on Slc4a8 (Rno)
- UCP1 (uncoupling protein 1): marker via orthology, IEA based on Ucp1 (Rno)
- UCP3 (uncoupling protein 3): marker via orthology, IEA based on Ucp3 (Rno) | implicated, IDA PMID:17587402

Disease: prediabetes syndrome
A glucose metabolism disease that is characterized by blood glucose levels are high, but not high enough to be classified as type 2 diabetes.
Identifier: DOID:11716
Synonyms: prediabetes; prediabetic state; prediabetic states
Parent terms: is a glucose metabolism disease; is a diabetes mellitus
